Gene list: IL4R -> ELK/SRF/HMGY Signaling
Species: Homo sapiens
Database: Enrichr library Elsevier Pathway Collection
Set type: genes taking part in a curated pathway
Resource: http://www.transgene.ru/disease-pathways/

Genes (22):
ELK4, IL4R, JAK1, SOS1, SHC1, CDK1, IRS2, MAP2K1, PKMYT1, GRB2, RAF1, HMGA1, SRF, MAP2K2, MAPKAPK2, ELK1, IL2RG, MAPK3, IL4, MAPK1, IRS1, PDPK1
